Set: mir499
Species: Homo sapiens
Database: Harmonizome dataset GeneRIF Biological Term Annotations
Set type: biological term
Association: gene-biological term associations from literature-supported statements describing functions of genes
Measurement: association by literature curation

Genes (10):
MIR208B, GADD45A, KCNN3, MYH7B, MIR196A2, MIR432, MIR146A, MIR499A, MIR149, MIR133A1
